ZNF362 (zinc finger protein 362)
Homo sapiens, ChEA3 tissue library, circulatory

Content: genes co-expressed with the factor in samples of this tissue

Co-expressed genes (300):
ZBED3, ZNF467, FGD1, BRD3, GDPD5, ADGRL1, C1orf226, SOX12, BCAM, RAMP2, EBF4, CADM4, BGN, TLE3, DYRK1B, PLTP, ADGRA2, MDK, MARCKSL1, PIK3C2B, ZNF358, SELENON, RNASE1, PBX2, GPR146,
C1QTNF5, RNF44, DAB2IP, MLLT1, MTMR9LP, FIGNL2, MFAP2, TSPAN18, PHC1, HOXA11, ELK3, SEMA6C, GATA3, PRR12, SERPINH1P1, GDF3, PIP5K1C, NR2F2, LDB1, NYNRIN, MMP15, HOXA10, WWTR1, MVB12B, CIC,
NFATC1, TMEM150A, FCGRT, SLC25A6, ZNF423, MBD6, WDTC1, CYYR1, RASSF9, MANSC1, LTBP3, ULK1, CDH24, ZNF219, EPAS1, ACE, HAPLN3, NOP53, DNAJC4, FAM78A, MAGEH1, ERF, MKNK2, HOXA7, CCDC159,
TOB2, AC009336.19, AHDC1, TRAF7, PTMS, CPNE5, PRICKLE4, SCX, EEF1A1P24, GJA4, RP11-949J7.8, DLL1, RARA, AGBL5, FBXL7, ANKRD13B, AQP6, ARAP3, CASKIN2, PROCR, SLC45A3, ADAMTS7P1, TMEM86A, RPL29P3, PRICKLE1,
RP1-283E3.4, SLC35E2B, CMIP, EMCN, SLC12A9, RP11-183G22.1, ACKR4, FOXC2, HSPB1, NOS1AP, RTN4RL1, FOXP4, RPL28, PLEKHG2, TRIM5, APLNR, PCBP2, SHROOM2, HDAC7, TSPAN9, GAL3ST3, PCDHGB7, RUNX1T1, ADCY4, AQP5,
SLCO2A1, TMEM94, HOXA5, RPL13P12, SUOX, PACS2, VWCE, SHC2, EEF1A1P14, LRFN3, KCTD12, FLI1, KCNN3, TCF3, BICRA, C17orf58, ZMYM3, REC8, SLAIN1, PCDHB7, TSPAN11, FOXC1, BMF, AR, INO80B-WBP1,
ZDHHC24, PIGQ, SOX4, TMEM79, KCND1, EFCC1, PCGF2, PLSCR4, GPR162, MEX3A, LDLRAD3, NFIC, EEF1A1P22, VGLL4, GGA3, CMBL, TGFB1, SALL2, SERTAD4, CTC-260F20.3, RFX1, NREP, MLXIP, C20orf96, NPR1,
MDFI, VWFP1, JUP, LDB2, DMTN, RP11-435I10.4, SYNPO, LINGO1, ASS1P11, TSPAN5, MAP3K11, EIF3F, FAM171A2, EIF4BP7, GS1-184P14.2, RP11-475C16.1, IL11RA, ZMIZ2, RFK, CABLES1, ATN1, PDLIM1, HIP1, WASF1, ST3GAL2,
HNRNPA0, FOXK2, VWF, WFS1, RPL10, MYCL, SF3A2, RPS28, ZCCHC3, RP11-553P9.1, TTYH3, PHF2, PRCP, RPS15AP5, INKA1, ALDH1A2, PLAGL2, FAM222B, TCN2, PTOV1, NXN, CEP68, THEM6, SLC30A3, OAZ2,
NHSL3, CCNJL, CACFD1, CPXM1, TMCC3, ADAMTS7, SOX13, CALHM2, TP53, EPHB4, MYRIP, SYNGAP1, ZDHHC14, PPT2, SAMD1, RAB6B, TCF7L1, ATAT1, EEF1A1P13, ADAMTS18, HOXA6, RNF208, XRCC1, HOXA10-HOXA9, PLXNB3,
UQCRFS1P1, LRP5, SOX18, HS6ST1P1, PSKH1, SUFU, RP11-745A24.2, RPSAP45, MATCAP1, FBXO46, EEF1A1P33, LRCOL1, JAG2, ZNF428, CRACD, EFNA4, RPL10P1, PLCD3, CYP4X1, FAM43A, PRRG2, ZNF579, RPL36A-HNRNPH2, JPH3, FUZ,
DEDD, USP51, ANO8, BBC3, FRAT1, MAPRE2, MTA1, MVB12A, GPR173, EEF1A1P12, ZNRF1, TLE2, DEGS2, ACTMAP, BRD4, RPL9P7, RXRB, NINL, FAM167B, HOXD4, PATZ1, MIF4GD, CASKIN1, MIMS3P, VAMP5
